amelogenesis imperfecta type 1C
Homo sapiens, Alliance of Genome Resources disease annotations

An amelogenesis imperfecta that has material basis in homozygous mutation in the enamelin gene (ENAM).

Identifier: DOID:0110056
Synonyms: AI1C; Amelogenesis Imperfecta, Local Hypoplastic Type, Autosomal Recessive; amelogenesis imperfecta type IC; hypoplastic amelogenesis imperfecta, with or without openbite malocclusion, autosomal recessive
Parent terms: is a autosomal recessive disease; is a amelogenesis imperfecta
Evidence codes: IAGP association of genotype and phenotype

Associated genes (1):
- ENAM (enamelin): implicated, IAGP
